negative regulation of endopeptidase activity (GO:0010951)
Drosophila melanogaster, FlyEnrichr library GO Biological Process 2018

Set type: genes annotated to a Gene Ontology biological process

Genes (33):
- Spn53F (Serpin 53F)
- Spn88Ea (Serpin 88Ea)
- nec (necrotic)
- Spn27A (Serpin 27A)
- Spn31A (Serpin 31A)
- CG42486 (uncharacterized protein)
- Spn43Ab (Serpin 43Ab)
- Spn77Ba (Serpin 77Ba)
- Spn85F (Serpin 85F)
- Spn42Da (Serpin 42Da)
- Spn42Dd (Serpin 42Dd)
- Spn43Ad (Serpin 43Ad)
- Spn55B (Serpin 55B)
- Spn43Aa (Serpin 43Aa)
- Spn88Eb (Serpin 88Eb)
- Spn28Da (Serpin 28Da)
- Spn28B (Serpin 28B)
- CG43366 (uncharacterized protein)
- Acp76A (Accessory gland protein 76A)
- Spn75F (Serpin 75F)
- Spn77Bb (Serpin 77Bb)
- Spn38F (Serpin 38F)
- Timp (Tissue inhibitor of metalloproteases)
- Spn28F (Serpin 28F)
- Spn42Db (Serpin 42Db)
- Spn28Dc (Serpin 28Dc)
- Spn100A (Serpin 100A)
- Spn77Bc (Serpin 77Bc)
- Spn47C (Serpin 47C)
- Spn28Db (Serpin 28Db)
- Spn42Dc (Serpin 42Dc)
- Reck (Reversion-inducing-cysteine-rich protein with kazal motifs)
- Spn42De (Serpin 42De)
